Organism: Homo sapiens
Source: GenCC gene-disease validity submissions

Genes (1):
- SALL1 (spalt like transcription factor 1): definitive (autosomal dominant, Ambry Genetics); strong (autosomal dominant, Labcorp Genetics (formerly Invitae)) PMID:9973281 PMID:11688560; strong (autosomal dominant, PanelApp Australia); definitive (autosomal dominant, G2P) PMID:9425907 PMID:9973281; 1 more

Disease: Townes-Brocks syndrome 1
Identifier: MONDO:0054581
